TMEM79 (Homo sapiens): relations recorded in MSigDB transcription factor motif sets

TMEM79 has its expression controlled by HNF4A; MAZ; MEIS1; NHLH1; NR2F2; PITX2; PPARA; REPIN1; SF1; SMAD3; UBP1.